cianidanol
Homo sapiens, DrugCentral

Targets (18):
- APP (amyloid beta precursor protein): pIC50 4.48; unclassified
- BACE1 (beta-secretase 1): pIC50 4.52; enzyme
- CA1 (carbonic anhydrase 1): pKi 5.62; enzyme
- CA12 (carbonic anhydrase 12): pKi 5.33; enzyme
- CA13 (carbonic anhydrase 13): pKi 4.98; enzyme
- CA14 (carbonic anhydrase 14): pKi 4.94; enzyme
- CA2 (carbonic anhydrase 2): pKi 5.74; enzyme
- CA3 (carbonic anhydrase 3): pKi 5.45; enzyme
- CA4 (carbonic anhydrase 4): pKi 5.31; enzyme
- CA5A (carbonic anhydrase 5A): pKi 5.38; enzyme
- CA5B (carbonic anhydrase 5B): pKi 5.4; enzyme
- CA6 (carbonic anhydrase 6): pKi 5.31; enzyme
- CA7 (carbonic anhydrase 7): pKi 6.35; enzyme
- CA9 (carbonic anhydrase 9): pKi 5.3; enzyme
- F2 (coagulation factor II, thrombin): pKd 4.31; enzyme
- KIT (KIT proto-oncogene, receptor tyrosine kinase): pIC50 4.8; kinase
- PTGS1 (prostaglandin-endoperoxide synthase 1): pIC50 4.44; enzyme
- PTGS2 (prostaglandin-endoperoxide synthase 2): pIC50 4.03; enzyme
